Gene set: PMC7905169-fonc-10-621294.nxml--DUB ZUP1
Species: Homo sapiens
Database: Enrichr library Rummagene transcription factors
Study: PMC7905169
Set type: gene sets mined from supplementary tables of open-access papers
Resource: https://rummagene.com/

Genes (16):
- USP2 (ubiquitin specific peptidase 2)
- TNFAIP3 (TNF alpha induced protein 3)
- USP11 (ubiquitin specific peptidase 11)
- USP14 (ubiquitin specific peptidase 14)
- USP36 (ubiquitin specific peptidase 36)
- USP22 (ubiquitin specific peptidase 22)
- USP21 (ubiquitin specific peptidase 21)
- USP10 (ubiquitin specific peptidase 10)
- BAP1 (BRCA1 associated deubiquitinase 1)
- USP44 (ubiquitin specific peptidase 44)
- CYLD (CYLD lysine 63 deubiquitinase)
- USP37 (ubiquitin specific peptidase 37)
- USP5 (ubiquitin specific peptidase 5)
- USP28 (ubiquitin specific peptidase 28)
- USP13 (ubiquitin specific peptidase 13)
- USP7 (ubiquitin specific peptidase 7)
